Relations of Homo sapiens MTPN in MSigDB transcription factor motif sets, through Pathway Commons

MTPN has its expression controlled by ELF1; ELK1; ETS1; FOXO4; GABPA; GABPB1; GABPB2; NRF1; SPI1.